microRNA set: norepinephrine-epinephrine-mediated vasodilation involved in regulation of systemic arterial blood pressure (GO:0002025)
Species: Mus musculus
Database: miEAA, GO Annotations indirect mature

microRNAs (3):
- mmu-miR-129-5p
- mmu-miR-133a-3p
- mmu-miR-511-5p
